ZNF774 (zinc finger protein 774)
Homo sapiens, ChEA3 tissue library, circulatory

Content: genes co-expressed with the factor in samples of this tissue

Co-expressed genes (300):
SLC27A5, WFDC1, CTD-2554C21.2, ZNF793, CCDC30, GLB1L3, ZNF383, IYD, ZNF431, ADCY2, SLC71A3P, OLA1P3, PDE6A, CTD-2311M21.2, ABHD12B, CYB5R5, PCDHA4, KLRD1, AP4S1, OPRM1, C2orf92, FAM227A, FAM221A, ACSBG1, SLC14A2,
CDKL5, CCDC200, C4orf36, SAG, AL023806.1, KIR3DX1, RP11-455G16.1, GPR155, C5AR2, C4BPB, GALR1, SNX29P2, RP11-453N18.1, TMEM236, C12orf76, ZNF506, AC073333.1, GADL1, MTO1, SERPINA10, SACK1F, CCDC125, SLC35E3, ANXA13, ZNF814,
GTF2IP7, UNC13C, GCSAML, SPIB, CATSPER2, RP11-153M7.3, SPATA6L, ASPA, AC109486.1, AC009060.1, NIBAN3, RP11-33B1.1, ZNF154, ZNF891, RP11-646I6.3, HLA-DQA1, MCF2L2, CFAP92, RP11-386I23.1, CFL1P1, ZNF562, C2orf81, INTS6, SFXN2, MGAT4C,
FAM47E, ZNF440, DMAC2L, KIAA2012, RP11-307A17.2, CTD-2206N4.4, LRRTM2, MUC20, C15orf40, AKR1B15, EFCAB5, DELEC1, HLA-L, UGT1A1, ZC3H11D, ZNF529, MYCBPAP, DLEU1, SRGAP3, INO80D, HELB, GABPB2, RP11-226E21.4, STK33, PRDM7,
RP11-484L7.2, ATXN3, LHFPL5, AP3B2, AGO3, CTCFL, FGF13, C2CD3, RP11-308D16.2, NPIPB4, UNC80, ZNF382, TMC2, CYB5R4, SPRYD4, ZNF445, ACSM2B, ADGRE2, ZNF546, MAGI2, TRMT9B, ADH4, PATE4, MTRFR, CFAP221,
L2HGDH, USP49, GREB1, EPPIN, GOLGA2P5, CYP4F8, HUNK, NWD1, ZNF670-ZNF695, TTC34, RASEF, KIN, HINFP, SCAND2P, PTGR2, OPRD1, ZNF347, SPN, DYNAP, RGMA, RP5-1063M23.3, TCEANC2, TRAPPC3L, ZNF483, FYB2,
IGFL4, CHRM5, EYS, RAB21, WHAMMP3, CD38, ZNF587, TIGD1, HCAR1, KCNJ5, XKR4, PPP5D1P, SLC25A16, RPS6KA5, ZNF554, KCNB1, PARP15, UBE3D, MRPS17P1, ANKRD20A19P, ZNF37BP, B4GALNT2, POU5F2, POLR2J3, FTO,
SPDYE16, NANOG, B3GALT5, TRIM73, PTBP2, NPAP1, PRRG4, APOL4, RP11-9J18.1, PFN1P2, SGK3, TMEM116, NXNL2, ZNF667, ZNF8, ZNF708, GPR82, SPDYE5, ADGRF1, CARINH, GGNBP1, TAS2R30, KCNV1, LPP, CLLU1,
ZNF675, C8orf34, CD180, KANSL1L, TPH2, ZBTB25, BBIP1, ZDHHC15, ZNF283, CSMD3, KCNA2, LINC02898, KLF8, DAPK2, GARNL3, SFMBT2, SUZ12P1, TSPAN10, AC008914.1, POTEH, ERVW-1, ANKLE1, ZNF566, EFCAB6, TAS2R64P,
BMS1P1, PRDM14, STK3, ZEB2, ZNF791, LRCH3, PLXDC1, DPY19L2P2, PCDH15, HTN1, ZNF37A, N4BP2L2, GOLGA2P11, RP5-1000K24.2, PGBD2, DDHD1, METTL21A, KCNJ13, RPS20P22, FAR2P2, OPHN1, PATL2, STARD9, ZNF141, KLHL33,
PHC3, ATP10B, CHRNA7, ZNF611, TEX9, ACSM2A, NECTIN4-AS1, ZNF556, MPV17L, UBN2, ZNF788P, TYW5, AC008072.1, KIF6, FGD2, CAPS2, TUT4, AC092881.1, LCLAT1, EFCAB13, ASH1L, RP3-449O17.1, ZBTB20, CRLF3, FAM153B,
PLCE1, TMEM213, MED28, ZNF233, SHPRH, SLFN12L, CFAP69, CHP2, BLOC1S6, SYT15, ASB3, ZNF439, RP11-44F14.1, C3orf62, ARHGAP15, KCNA7, TTC7B, ACOT11, MDM4, XRCC2, SLMAP, ZNF519, YIPF4, ACBD7, GK5
